lymph node
Homo sapiens, Harmonizome dataset HPA Tissue Gene Expression Profiles

Any of the rounded masses of lymphoid tissue that are surrounded by a capsule of connective tissue, are distributed along the lymphatic vessels, and contain numerous lymphocytes which filter the flow of lymph. (BRENDA Tissue and Enzyme Source Ontology, BTO_0000784)

Set type: tissue
Association: gene-tissue associations by differential expression of gene across tissues
Measurement: gene expression by RNA-seq

High expression (2531):
VAC14, ITGAE, ZBTB24, ATM, MITD1, WDR4, GZMK, CRTAM, CXCL9, METTL18, LAT, NSL1, KLRG1, DEF8, RBM48, IMP4, PIH1D1, ALG13, RAPGEF6, CGGBP1, NSUN2, AIP, PDCD1, CPSF4, LINS1,
CCM2, GP1BA, METTL4, RBL2, PIK3IP1, NUP42, BORCS8-MEF2B, MSL3, ZNF585A, FAM53B, MYBL1, TLR9, MTERF1, NPAT, GEMIN2, RPS28, CLEC9A, TRAF1, WASHC4, UBTF, RRP7A, G2E3, SLC25A40, CYBC1, SPDYE3,
CCDC77, CXCR3, POLG2, ZBTB6, CCDC18, ZNF80, TRAF2, ZNF107, MTRF1, TBCC, CCL21, SS18L2, PUS1, OCM, ANKRD44, RASA2, CNOT6L, CCDC32, NEMP2, DCK, SH2D1A, NOL8, SCNM1, STAT1, STYX,
TAF15, RRP1B, VPS33A, CCAR1, TIGIT, CEP85L, BIRC2, THAP12, PMCH, PWP2, PVRIG, ANXA2R, CDRT15, GIMAP5, SLC7A6OS, BACH2, CLEC2D, TIMD4, SYNRG, LRRK1, ZNF318, PASK, QSOX2, PLEKHA2, NIN,
BRD9, XKR6, SLC35G5, RGS10, B3GAT3, CSK, EXOSC5, PPP2R5C, TBP, TRAPPC8, RMP64, RPS29, TCF3, CBLB, TRMT1, EOMES, POLR2B, TRAPPC2, TBC1D22A, SNRPB2, SLX4, BUB3, PRDM15, USP34, CDC25B,
TNFSF11, DSCC1, NFATC1, PYHIN1, ANP32E, AIRE, CIP2A, LDLRAP1, UBR5, THADA, ZBTB14, ACTR5, UTP6, DTYMK, WDR53, NUDT17, EID3, TAF1D, DCANP1, EED, THEMIS, DNA2, PGBD4, OFD1, LARP7,
ABT1, PPIAL4D, PLA2G2D, RGS13, RNF34, MCUB, MAD1L1, PSMA4, GCN1, QTRT2, IRF3, MCM8, LYAR, DIS3, NOP14, RFC1, GIMAP7, RUMY1, USP20, PDE7A, PPP6R1, RPAP3, ORMDL1, TRAT1, HAT1,
RPS21, ANP32A, KRABD5, ZNF831, MALT1, ANKRD55, TXNL4A, DDX18, ATG12, DDHD1, SIT1, QRSL1, ITGB3BP, DR1, CHMP7, SYMPK, RFTN1, POP4, KRI1, RUMY2, IKBKE-AS1, IGFLR1, TGS1, MOB1A, ZNF101,
HPS3, RINL, CBFB, PCYOX1L, FBXO43, LINC02909, RNGTT, PPP3CC, SLBP, POLR3K, POLG, HAPLN3, IL21R, RPL27, FYN, PPHLN1, FBXO6, GPR18, DENND2D, SASS6, U2AF2, EXOSC3, EVL, ZNF775, CD8B,
HAUS8, NUB1, NUP107, RALGPS2, CUL1, FASLG, SHLD1, MUS81, TMEM131L, TCOF1, CTU2, CD72, THEM4, GPR31, CXorf38, RBM26, OXNAD1, PLCG1, ETS1, PNRC2, KBTBD8, E2F5, SUZ12, OR3A3, EDRF1,
SEMA4D, CD2, EHMT1, TASOR, RPS15A, HSF5, VHL, MEF2B, CNTRL, TBC1D31, HEATR5B, ARHGEF1, INTS2, NT5DC4, BLOC1S4, ZAP70, IFNG, RFC3, YTHDC2, WDFY4, PAXIP1, STX7, VRTN, WIPF1, SLAMF6,
PABIR2, LCK, MIS12, SPDL1, TOR3A, METTL21A, UPF2, RBM45, XCR1, IRAK4, AICDA, GBP4, HLA-DQB1, P2RX5-TAX1BP3, PFAS, INTS4, INIP, CTC1, WDR11, TCL1A, LIMD2, POU2F2, CD28, CCDC88C, SUPT16H,
NUP210, ZNF182, ZCCHC7, ITK, ZNF92, ARHGAP15, RBM19, TIPE2, RPA2, GZMA, OGT, MIF4GD, RESF1, CTCF, NEIL1, PSMA3, FNBP1, IRAG2, LAP3, NUDT18, CD40, TAF5, TTC13, TRAF5, PATL2,
SMC2, FLT3LG, NFATC3, C5orf34, ZNF276, SON, DCLRE1C, SMC6, PTPN2, VOPP1, MED10, SIRPG, BOLA2B, IL4R, GIMAP2, RC3H2, ARHGEF18, CD79B, APBA3, RUMY3, LEF1, PRKCH, KLF12, TCEANC2, ZCCHC10,
FIP1L1, BCAS4, GRB2, GPR174, MSH2, RAD17, NECAP2, PRPF38B, PPIG, GEMIN7, WDCP, LTA, ARRDC5, ZC3H7A, TNFRSF9, PPIL3, AIM2, ENTR1, USP7, CD84, LSM6, CCDC22, RPL22L1, KIF20B, GCSAM,
PIKFYVE, CBX3, NGLY1, WDR76, UTP3, PRPSAP2, ADPRM, DPH2, MOB3A, METTL23, LYSMD2, SMC1A, SMG9, MORC2, LY86, APOBEC3G, VPS13C, SP100, TRAF3IP3, TMED8, NAA38, CARMIL2, SP140, RNF113A, STK17A,
MBD4, RAB42, CD3D, PTPRC, HAUS6, MCM6, IRF2, CPSF6, STAG3, PLCG2, SP140L, TP53RK, SRRM5, KLHL6, TTC9C, ACAP1, NEMP1, RNF4, RAD21, GGA2, IRF8, RASGRP2, RPUSD2, PAX5, NOL11,
DEK, ATAD2B, LILRB4, SLAMF8, PHF11, RECQL, CD3E, CHAMP1, CD3G, FCRL3, RAB4B, PARP10, TBC1D10C, ARHGAP19, CXCR5, ARPC5, TAF11, RBAK, GIMAP4, RIC1, UBASH3A, DTNBP1, GTPBP8, SETDB2, SMC1B,
TMEM119, SDHAF2, TPP2, RNASE6, KLRK1, TMPO, LRRC69, PSMB9, RUMY4, CD5, BTLA, RWDD3, CCND3, SHOX2, HNRNPA2B1, MTERF4, PPWD1, SP2, PRKD3, ASH2L, TCF7, TIMM29, DUT, SLC25A32, CRLF3,
MTF2, CD27, NDUFB8, MRPS31, RPP30, CDK11B, NAIF1, UBE2N, ALG6, TLR10, GRAP, IQCB1, CELF1, DNAJC8, PSMA8, PDS5A, ZNF721, NCOA3, BCL7A, PPP2R3C, TTC24, CLLU1, THOC2, CDV3, WDR33,
CD180, MTRFR, STX16, CCDC12, RFX5, TRAF3, DNAJC5B, RBBP4, WAPL, MAP4K1, CPSF3, TRAPPC14, ZFC3H1, NOSIP, IWS1, TATDN2, DENR, UBE2G2, HLA-DPA1, RNASEH2B, MRM2, SGO2, ZNF830, ELL3, DNASE2,
HLA-DPB1, HVCN1, TAF12, MTMR1, HNRNPF, CEP250, ENTHD1, ZFAND4, POLH, UBD, HTR3A, NUP205, MAP4K2, RUBCNL, LNPEP, SAMD3, RANBP1, SERPINA9, HLA-DRB1, AP4E1, RASAL3, ANKZF1, STIM2, CENPL, HERC4,
ANKRD12, CBL, PSMB10, R3HCC1L, RPS13, STK4, UBLCP1, OTUD5, MAK16, COMMD3, CCDC66, SENP1, WDR89, PWWP2A, PRKRIP1, TERF2, EML6, IL12RB1, BPTF, SEC31B, RNF216, PSMB4, DAXX, HLA-DMB, POLR2D,
YJU2B, DCPS, MCM3, CLK2, CTLA4, DSN1, KIAA0586, ABCE1, MCPH1, HGH1, ZBTB32, ARHGAP25, RIMBP3, FUCA1, KLHDC4, ENTPD4, SNRNP40, PARP1, CEP350, CD52, GRK6, HEATR1, BLK, LPXN, BANK1,
IL7, CD40LG, LINC01547, HYPK, KDM5A, GP5, TDP1, TMC8, APOBEC3D, TOP1, VPREB3, THAP1, CD37, BTN2A2, PPAN, G3BP1, CD6, P2RX5, TTI2, IL16, CD247, EXOSC1, CDK13, TARDBP, FIRRM,
SMAP2, RASA3, NUP88, DNAJB14, ZHX2, PPM1M, MND1, CXCL10, ERICH1, MAP10, PDE6G, TESPA1, CORO1A, MARS2, DDX27, ACTR3, INPP5D, RHOH, SFI1, FEN1, TNFAIP8, ANKLE2, HECA, CHORDC1, CDC42SE2,
SYVN1, POLR2G, SHISAL2A, STAP1, ZNHIT3, HMCES, CR2, ZNF845, ANKRD13A, CD48, GRAP2, IL24, COMMD5, LIG4, CXCL11, ACTR2, NSUN5, MPHOSPH9, LINC02908, PTPRCAP, SIPA1, M6PR, CD22, PLEKHF2, CD19,
HLA-DOA, ADORA2A, NCAPD2, DGUOK, HAUS3, SRSF9, TOP3A, ZNF75A, ITSN2, C12orf42, CHMP4A, TRMT2A, FAM24B, TAF2, GIMAP1, HAUS1, ITGAL, TMEM156, CNR2, RMC1, EXOSC9, JAK3, SLC25A19, SLAMF1, DTX1,
PPP1R18, BFSP2, UTP18, C18ORF21, ALKBH6, THRAP3, GZMM, EAF2, INPP4A, UBE2S, RPS20, ZBTB1, DUS2, POLR3G, PRKDC, PAN3, TEDC2, CARD11, FDXACB1, TDG, ZNF800, ZSWIM3, PTPN1, POLA2, PAK2,
SNRPD1, PPP1CA, UPF3B, MRPL44, RAN, LAIR2, CLECL1, OBI1, FUT7, DENND4B, MS4A1, PSME3IP1, SNAP23, SF3B1, DCAF15, TBX21, RFC2, PSMD13, SAAL1, PIK3CD, NAP1L4, FAM111A, GRAPL, NLRP4, EXOSC8,
FCMR, ZBTB25, FAU, RASGRP1, CCDC167, CLK4, NIFK, SPOPL, APOL3, ISG20, ZC3H11A, RIPOR2, SRSF1, ARPC4, RPL26, CYTH1, SLF1, SELL, BRIX1, FCRLA, SNX20, CCR7, SETX, POU4F1, P2RY8,
WRAP73, RPS25, TPR, FCRL1, ZPBP2, CLEC4M, NSD3, SET, MSL2, PTPN6, NOPCHAP1, WDR81, ANGEL2, CD53, FUS, CTBP1, SNX8, USP1, MASTL, JAK1, MFNG, SWAP70, UHMK1, SNRPA, IL27RA,
CEPT1, MTBP, CEP135, UHRF2, HNRNPD, FANCA, TNFRSF10A, NSMAF, POLR1H, FAM107B, SASH3, METAP2, STAT4, DMRT3, PSPC1, TCERG1, TAOK3, URB2, GDI2, ZBED5, ZNF671, BRCA1, INO80, RPL28, PCF11,
ANKRD49, PRP4K, CLEC4C, BACC1, PPP1R16B, HLA-DOB, CSTF2T, ZNF655, SMARCD1, DNAJC7, MAX, TNFSF8, UBP1, LILRA4, PARP11, PHF19, DHX37, DCUN1D5, ZNF792, NOP56, YEATS4, RBM15, KDM4C, UBE2J1, PPAT,
ZAR1L, SPATA13, CENPI, PRKD2, GZMH, TNFSF4, TICAM2, MCM3AP, KDM2B, TIFA, ZNF439, SOCS1, XRCC4, MIS18BP1, FAM76B, PSD4, MILR1, CLEC17A, GCNA, RIMBP3B, KPNB1, PPP1R2, C6orf62, B4GALT3, RCSD1,
ATP13A1, CCT8, MICB, SCAF4, RPL18A, DCAF12, TRAPPC1, TIMELESS, CENPE, BCL2L12, ZC2HC1B, SIRAL2, POM121, ARID1A, ZNF143, AFF3, DNAJC2, USPL1, RPL34, PSME1, TFAM, SUB1, DAZAP1, DDX55, PAPLN,
TOPBP1, SUN2, IKZF3, CD96, PPIH, FOXG1, ARHGAP30, HCFC1, FAM111B, RAB8B, HLA-DQA2, NUP43, WDR36, GEN1, TAP1, EDEM1, RPL30, LAT2, RPS16, GGNBP2, UBA7, CNOT9, MCTS1, LSM5, GINS4,
CARD8, HELLS, BTAF1, RFC4, IKBKE, ZBTB40, MDS2, PRPF38A, FCHO1, AP1B1, FAAP24, EWSR1, ARPC3, PMS1, MTMR14, DDX39A, CLNK, TUT1, INTS13, ATAD2, WDHD1, RNF213, ARMH1, KEL, PILRB,
CCDC138, SAFB, DDX4, BATF, CMC1, DDX23, RAB3GAP2, BLOC1S2, NOP58, INTS8, TNFRSF13C, PPCDC, FGD3, RMI2, TRIM52, RMI1, NR1H3, FNTA, ARHGAP17, PYCR2, PDCD2, ACAP2, TMEM243, EPB41, COTL1,
TARBP1, UBA52, TCF19, POC5, SP110, ZNF267, DOCK2, CGAS, USP12, NIBAN3, AANAT, BIRC6, TUT4, TCEANC, ALYREF, NCK1, MPHOSPH8, PARP15, CCL5, REXO4, TKTL2, BCL2L11, RFX7, ZNF548, CAMK4,
OGG1, TMSB4X, ITGAD, OAZ1, HAUS5, NIP7, XPO1, POLR1G, DAP3, CSAG1, SMARCB1, SNRPD2, UBE2L6, CBLN3, CCAR2, CALHM6, DUSP2, APOBEC3H, CDC40, BTK, SAP25, SUSD3, SSNA1, SMC4, CD80,
FMNL3, TAMM41, ESCO1, ZC3H8, LEMD3, LAMTOR4, ZNF200, PRKCB, SFR1, LTB, FRG1, KANSL2, STRBP, CLEC4G, RPS3A, BIRC3, FUBP1, CWF19L1, RNF44, ILKAP, PIK3CD-AS1, EMG1, CDK12, CD69, GBP5,
TRIM59, EXO5, CUL3, C15orf40, RPL31, ITPA, BRMS1, NFATC2, RIMBP3C, PBX4, BDP1, GPR132, HMGN1, PIP4K2A, CRTC2, NDC1, HENMT1, FYB1, LCP1, H4C3, CCR5, TTC14, SCML4, ARHGAP45, CIITA,
SH3KBP1, RPA3, MIR3667HG, SCAF11, TMC6, ARL4C, ZNF22, MBD2, TFEB, SRSF7, UBA2, RANBP6, ZNF141, NUP37, NUGGC, POP5, SNRNP48, ELK4, CYLD, TUBGCP6, TIPIN, RUFY4, NKG7, PTK2B, EIF2B5,
RASGRP3, MGME1, FANCI, TACC3, NAT10, SLA2, FLT3, CCL19, VAMP1, U2SURP, TXK, INSL3, CENPH, INTS6L, LCN8, DDX56, ZNF550, BMP2K, TOX2, PABPC1L, CCNF, CD8A, UBXN1, PI4KA, IKZF1,
LY9, TASOR2, P2RY10, GNGT2, RAC2, ARPC1B, CST7, DRAM2, MUTYH, DDX46, TREML1, RNF25, EIF2S3, ARL11, RPS10, RRP36, KIF11, ZC3H12D, PIF1, ITGB7, PPM1G, CCDC154, TRAFD1, NAP1L1, PAXX,
SMCHD1, DDX49, SELPLG, ACSF3, ZWILCH, FAM117B, NEDD1, FBLN7, ARPC5L, RPS27, TIAL1, LRIF1, RNF111, TBXT, PCNA, NASP, FCRL4, SNRPD3, ARHGAP9, POLA1, FAAP100, FARSA, ZNF26, VRK1, FANCD2,
CCNQ, ADA, CENPC, ERAP2, TAF4B, ZBTB11, ALKBH8, ZKSCAN4, TOP3B, BUB1, HNRNPK, RPL19, DUSP12, SRSF2, NKRF, UCP2, VCPIP1, BTN3A1, RANBP3, PTPN18, LRRC55, NUP62, ATF7IP, DONSON, PRR14L,
SCLT1, HLA-DRB5, AKNA, ACTR6, ZNF430, GPSM3, ADAM19, UBE2Q1, WDR46, RNPS1, CHFR, TWF2, TRMU, ATR, ORC6, FBXO5, RABEP2, MED6, TMA16, CNOT8, DOCK10, MCM5, CEP295, RNFT1, OCM2,
ERCC5, XPO6, PCNX3, ARHGDIB, CXCL13, SPIC, TRIM38, PCED1B, INCENP, ZNF383, IL3RA, CUL9, SART3, CC2D1B, MYBL2, ATG16L1, METTL13, TTF1, ATP5F1EP2, FAM231D, NPIPB11, PRRC2C, NLRC5, GPR171, ZNF100,
DNHD1, KXD1, MAD2L1, CTNNBL1, HNRNPH1, CEBPZ, POLM, CSTF3, CXXC1, HDIP1, DBF4, CHIT1, PARG, PTPN7, DBNL, IL6R, BCDIN3D, RHNO1, KLRC4-KLRK1, FCRL2, RAB37, NDUFAF7, ELF1, C21orf91, FCER2,
PEX16, AATF, SEH1L, CD79A, RPL13A, CETP, RSBN1L, LAG3, DENND4A, CENPQ, GRK2, AP4B1, POGLUT1, RBM14, RBM6, RBM25, NUP85, MANSC4, LSM10, ARMC12, VAV1, CYRIB, SNRPB, CPNE5, TRMT13,
HMGB2, BRPF1, SKAP1, SH2B2, CDK5RAP1, EXOG, SAMD10, SPG11, C11ORF48, CEP128, CKS1B, NOC3L, NCAPH2, RAD1, LRCH3, LEPROTL1, PRPF31, UXT, ANKLE1, TRAIP, NUP50, MRGBP, EPS15, SYNCRIP, POLE3,
FERMT3, ZHX1-C8orf76, CREBZF, BCL11A, SLC15A4, ARHGAP11B, PNISR, PPP1R35, LIG1, FGD2, DHFR, H2AZ1, CD226, SHCBP1, PSMB8, ZGRF1, TSLIG1, METTL3, SUV39H1, RPL23A, ANP32B, RRP9, PITPNC1, TFDP1, MMP9,
DHPS, PDCD1LG2, EIF2B1, CLK3, MCM4, OSGEP, MAP3K7, EML3, ADGRG5, KRT73, PTCD3, SYK, AURKC, DOCK8, RPUSD1, INTS15, DGKA, CDC42SE1, CCDC97, KLHL28, LSM2, CARINH, GTF2E1, PSMB3, RNF19A,
MEN1, KCNA3, TOX, RPA1, RB1, ACTR8, ZNF362, RPL32, RRP8, SLFN5, ANKRD34B, LSM7, CASP8, PROKR2, NCR3, SLC38A1, ZNF18, RPS7, PPIAL4A, AK5, LYRM4, ATAD5, CCDC117, TOMM5, IKBKG,
FAM133B, LBR, TMEM60, RNF166, CCDC88A, CEP120, RAD51C, HAUS2, PPP4R3A, WDR75, PUM3, DDX20, SRRT, PPP4R3B, TLR6, TIFAB, TTC16, OXLD1, RAB30, S1PR4, RPL39L, ZNF215, TRMT6, NCKAP1L, FCHSD1,
ZNF726, ICOS, ARID4A, OR52N4, PTCRA, RTF1, SMC3, TTC31, CSNK1G2, SPOUT1, MIXL1, AKAP10, RBBP5, FANCM, PPIL2, ARHGAP4, ZNF195, KIF2A, STAMBPL1, SIGLEC8, NXT2, PGAM5, CAPN10, BTN1A1, EN1,
NSA2, TNRC6B, SCIMP, SNRNP27, PPP1R9B, USP37, MTO1, CNOT7, PRPS1L1, PIK3CG, FCRL5, ERBIN, MTA2, GABPB1, WAS, ABCA7, IL18BP, SLA, KIF18A, COMMD8, CDKN1B, RSRC2, MCOLN2, PTMA, IK,
DNMT1, CEP192, CCNB1, PINX1, ANAPC1, MCM9, RCC2, ZBTB35, IL2RG, HLA-E, CCDC137, OR13A1, MTHFD2, PARVG, NSMCE4A, ZSCAN32, CAPZA1, RAP1B, GRIN2B, CKS2, EVI2B, UBE2D2, TRIM22, NCAPG2, CXCR6,
SYNGR2, TRRAP, PPP6R2, SAMD9L, UBR7, KCTD18, DHX16, NUF2, BATF3, TAF3, TMX3, KCTD13, SRSF10, NKAP, IL4I1, NPIPB3, RPS19, ZRSR2, CEACAM21, IDO1, TFIP11, INTS7, SPC25, IKBKB, ABI3,
ASCL4, SP4, NEK8, DDX28, FTSJ1, ZNF675, ATOX1, MTOR, STK17B, MARF1, NUDT21, MAGOH, HPS5, MZT1, REST, COA1, PIK3C2B, CHAF1A, ZRANB2, ZNF821, ADAT2, HLA-DMA, IRF5, CDK11A, RPS2,
ZBTB2, FLAD1, PSIP1, PHF6, ZBED10P, DIMT1, ATP6V0A2, MED27, NUDT1, IL12B, CDK5R1, C8orf76, PUM2, S1PR2, HLA-DQA1, CD38, CD4, CSKMT, LIMK1, BCOR, APBB1IP, CRIP3, RBM12, AQR, CHRAC1,
BCL11B, TRPV2, SF3A3, BTG1, HCLS1, HNRNPUL2, ABRAXAS2, IL2RA, FAM78A, HASPIN, LINC01619, CHKB, SPIB, GPALPP1, JADE2, MCM7, BORA, ICAM3, DMTF1, STX16-NPEPL1, RGS19, PSMB2, HLA-DRA, AKAP8, EXOC8,
CYB561D1, CR1L, BCCIP, TSPAN33, SIGIRR, UVRAG, MDM4, IFNLR1, ATOSA, HELB, PRF1, DCP2, ZNF586, TENT2, POU2AF1, ZFP36L2, SKAP2, MYO1G, FBXO46, RINT1, DTHD1, ZSCAN29, CRYGS, CD86, L3MBTL2,
ZC3H18, PANK2, RPL21, HDAC9, GLCCI1, ERCC6L, INTS9, FANCB, RBM34, MIIP, ISY1, RPL35, RICTOR, MSMP, NPRL2, SLC12A3, AGAP6, GLE1, OGA, RFWD3, CEP131, P2RY11, USF1, LRCH4, RASSF1,
KTI12, CDC123, DCAF1, KLRD1, TUBGCP3, TAF8, H4C9, ARPC4-TTLL3, SNX22, KCNAB2, CWC22, ORC2, ADAR, JAK2, GIT2, RPF1, ADAT1, DHX38, HMGB1, OVCA2, C1orf220, GLMN, DCAF7, SAP30BP, ZNF85,
FDCSP, PREX1, RPS11, USP10, NUP155, HNRNPR, EZH2, PKHD1L1, TREX1, FBXO4, MCM2, RBM28, SERPINB9, ACP5, C3orf38, ZNF394, KIF2C, SMIM43, CTR9, GNA13, SGPP1, ATIC, FBXO41, IFFO1, GPBP1,
INPP5B, HLA-F, CYB561A3, CXorf65, CD1C, GPATCH11, SLC7A6, GSPT2, RPS12, DDX41, TCEA1, DNTTIP2, SNRPA1, CKAP2, CCT2, UBA3, DHX36, GABPA, SGO1, BIN2, SARS2, RPL35A, PPP1CC, THOC6, SESN3,
PHF5A, CD7, RUNX3, SKA2, SMC5, AP1G2, KPNA2, PTPN22, NUP93, FCHSD2, IL7R, KRR1, PPIAL4C, CD74, PSTPIP1, MAT2B, YIF1B, CCR6, FBXO38, CYTIP, NSD2, KIFC1, CTCFL, POLD4, ZNF235,
TFB1M, WRAP53, FAM216A, RPS9, RAB33A, GORAB, HNRNPDL, GAPT, PNN, BMS1, METTL17, TNF, LAX1, FOXP3, TANK, RABGAP1L, VCPKMT, LSM14A, ZCCHC9, HSPA14, IGSF6, CASP2, ERCC3, NUDCD2, RBM10,
C10orf105, VIRMA, GART, TFEC, RAB29, PIK3AP1, TRMT10C, CNN2, UNC119, ZBTB37, MAP3K1, SLFN12L, PTBP1, SLTM, H2AZ2, USP15, SSH2, RPL11, SLFN14, BID, HNRNPU, DIP2A, DNAJC9, E2F1, TAF1A,
SLC25A45, EBI3, PIGW, LMNB1, ORAI2, ZNF707, NUDCD1, SNRNP200, TRIP12, RGL4, RBM4, GIMAP6, MRPL9, CHEK1, ZMYM6, ITGB2, EBF3, COL19A1, TYK2, NUSAP1, ZNF257, NCF1, LAPTM5, RPS6, HAVCR2,
AURKA, CHD7, ADSL, PGGHG, CEP57, FOXN2, CDCA2, SNX17, NDOR1, GTF2E2, SLC35H1, CCNT2, TNFRSF25, ZNF763, ABHD13, NPIPB4, RPL27A, ILF3, CENPM, NOP2, NAA15, ZNF654, TRA2B, POLD1, ACRV1,
R3HDM4, RBM39, TBCCD1, LTV1, EEF1D, GMFG, HJURP, TMEM175, H1-3, GPATCH3, ZRSR2P1, MLLT6, NCAPG, PIP4P1, GPRIN3, SBF1, BABAM1, LUC7L3, TMEM259, SH2D2A, SKIC2, GTSE1, APOBEC3F, PSMA5, PLK1,
LINC01588, OTULIN, DOK1, TNFRSF4, ZNF724, DDX51, EIPR1, UBE2L3, MAD2L2, CCT6A, RBM27, MAN2B1, ZC3HAV1, FCRL6, AGAP4, ING3, RPAP1, CDC7, CSTF1, MED30, IL2RB, SOCS4, ARL5C, CHCHD7, CHERP,
VCAM1, PDCD2L, TOMM6, LEMD2, USP6NL, QRICH1, ZSCAN25, MYCBP2, CMTR1, BOP1, ZNF284, FXYD7, DEF6, RHBDF2, CCZ1B, KMT2B, MMS19, RPSA, ZNF681, ITPRIPL1, HNRNPM, PITPNM1, ZNF860, CCDC88B, NFKB1,
GPR65, CD70, P2RY12, KRT72, NOL9, ATG7, PLEKHO1, ZNF530, PMEL, STARD3, PIGB, FAM194C, KHDRBS1, H1-4, HDAC1, TBL1XR1, CUZD1, SH3TC1, ZNF230, FLI1, HS3ST3B1, ZNF557, C1QA, PPP1R8, OSBPL8,
GZMB, NEMF, XRCC2, HLA-B, BRCA2, IGF2BP3, XRCC5, TMIGD2, HMMR, SPN, MED18, MCM10, ZNF217, BRD2, RAB39B, DOCK11, LRR1, RFC5, ATXN2L, NFKB2, GRK3, P2RY13, INPP4B, MYO9B, TSHR,
PGBD2, GLRX3, STMN1, SHMT2, NPIPB5, WTAP, CYB5R4, RASSF5, HMGN2, EGLN2, ST3GAL2, DDIAS, CCDC82, PPP1R3E, ZNF266, TERT, SNX2, ZFAT, NCBP1, STAT5A, ANKRD11, USP24, RPL23, DLGAP5, LINC02901,
ATXN7, C10orf88, SCYL3, PACSIN1, C2orf42, ELAVL1, UPF1, MDFIC, CFHR4, MED1, RAB43, CLEC6A, EIF3E, MAGOHB, RPS17, AGER, PLCB2, TAPBP, TCL1B, OTUB1, HIVEP2, EVI2A, ZNF708, PLEKHG1, CDKN2D,
EFTUD2, MGAT5, NOL12, CWC25, DNAAF10, SKA1, ZNF780A, PARP14, MED26, CDCA4, SSB, GMPS, CCR4, DKC1, EHD1, ZBED4, HDAC3, YY1, GINS1, S100PBP, PKN1, NMI, SLC9A9, RBM12B, ASXL1,
CDCA7L, PRIM1, ZNF317, TRAPPC10, ZNF138, ACD, HBCBP, SLC2A6, BUB1B, API5, E2F4, POLR1B, TRIM66, UFD1, CLSPN, ZNF24, C16orf54, LINC01550, NFX1, TRIM11, PLEK, ARFRP1, CCDC28B, CPA5, ADAM29,
VNN2, GGA3, RUVBL1, SENP7, CDK1, MED7, MED15, IL10RA, SLC9B1, TAFAZZIN, PIM2, CD83, MPG, APBA2, SARNP, KIF14, FIGNL1, AOAH, MTFR2, KNTC1, SNRPG, LY96, RTTN, MBNL1, TEX10,
GTF2H2, ERH, MIOS, L3HYPDH, PPP4C, E2F3, LRRC8C, LY75, LRRC14, IL25, RALY, IL2, WNT16, AFF2, ZFAND6, SUMO4, PLK4, ATG4C, FASTKD3, CNST, BNIP2, KLHDC7B, SMIM14, DEPDC5, PACS1,
BIRC7, OSBPL3, STAB2, NPHS1, ZFYVE26, RELB, TXNL4B, CASP4, ZMYND19, TINF2, HTT, NUP153, PLA2G7, TRABD, TTF2, PTBP3, CACNA1I, PARP8, RPS23, NFKBIE, FCAMR, CDC45, PHTF2, GVQW1, CHTF18,
ABI1, H2AC12, APOBEC3C, RPUSD4, ST6GAL1, HCG27, KNSTRN, MYO18A, RHOF, YWHAH-AS1, CARS2, STX10, RAD54L, USP16, PANK4, DNAJC17, COMMD6, BAZ1A, C1orf54, CCNA2, NUP58, ZNF490, AGAP2, MAP1LC3C, SLC38A6,
NFKBID, ASF1B, SPINDOC, SNX11, RAD51, MAGEA9, CDCA5, ARPC2, GTF3C3, LYL1, H2BC9, BEND4, FCRLB, PLD4, FMNL1, EDC4, CPNE3, CYTH4, FXYD5, LCP2, FKBP15, HCST, XRCC6, TG, ZNF485,
SRFBP1, REL, HAUS4, PYGO2, IFT25, DAZL, SAYSD1, RPL18, USP39, RPL14, UGGT1, IZUMO1R, GINS3, ST8SIA1, PCLAF, DDX11, SHOC2, PRORP, CTDSPL2, TBPL1, RAD51AP1, PRKCQ, ARID4B, NEURL4, GRIPAP1,
ZNF551, AMDHD2, KCNMB3, RFPL4A, CCDC163, CUL4B, NCAPH, RNFT2, CDKN3, TNIP3, C11orf21, TYMS, NPFFR1, BLOC1S6, ZBTB33, ORC1, ANAPC5, HTRA4, C18orf54, CTSW, DLL3, PFDN5, AURKB, NDST2, USP41P,
DROSHA, CDC6, GTF3A, SNX5, RNASEH2A, XRN1, JMJD1C, KDM5C, STK10, C1QC, TRNAU1AP, RPL13, EME1, SLC38A9, PNOC, TAGAP, GINS2, RELL2, SCAI, HMG20A, SHFL, PSME3, MED23, PAICS, LILRB1,
RNASET2, TRMO, TPX2, NFYB, SH2D3C, N4BP2, ODF2, BOD1L1, TRIB2, UBL7, DPP7, NFATC2IP, RBM38, TNFRSF13B, ITGA4, C1QB, VRK2, MS4A6A, ZNF335, CNOT1, TADA2A, BLNK, TRMT2B, RPP38, EEF1E1,
PRPS1, ASF1A, THAP11, CPSF2, CYFIP2, DDX17, MSH6, USP48, UCHL5, RAMP3, HTRA2, CBFA2T3, RHEBL1, KIR3DX1, SERPINE3, FOXD4L3, COCH, CR1, SATB1, OR56B1, IGFL2, ATG3, KARS1, KCTD5, PROX2,
IPCEF1, OR3A2, GPR183, EEF1B2, RHOG, CWC15, ZNF207, BCL2A1, ALKBH1, CDK5RAP3, ARGLU1, CDCA8, SRP19, KIF21B, DOK3, SHKBP1, IL40, BUD13, PHIP, NDE1, PAPOLG, IFI16, SLC24A4, ZNF611, CXCR4,
DMC1, GMIP, KLRC4, TP53INP1, FAM30A, WDR83, RRM1, DPP9, NUDT5, EPSTI1, ZNF154, CCL17, NAGPA, DOK2, ST8SIA4, PCNX2, BTN3A3, TWNK, RRP1, LDAH, SMN1, ABRACL, VTI1A, RBM33, CENPA,
SIGLEC10, SNAI3, ERMARD, DNAH1, RAD54B, ADCY7, OMA1, PDRG1, EP400P1, FKBP5, GON4L, LBH, PDE6B, LARP4B, CD300A, EIF1AD, SUPT4H1, RCC1, CENPT, SUGCT, INTS5, IRGM, HYLS1, SUMO3, LRRC40,
RLN2, LTO1, HEMGN, PKMYT1, PLA1A, CENPU, MCRS1, GABRR2, MRTO4, RUBCN, CORO7, CENPO, TOP2A, RELT, CEP152, FTSJ3, NCOA5, C19orf53, SECISBP2, GTF2A1, ARL17B, CHTOP, VMAC, HEXD, SEMA7A,
EIF3D, MBD1, POLR3GL, PLEKHD1, TIMM10, PRDM10, FAM209B, TBC1D10A, ELP6, TOP2B, SLC12A9, PRPF40A, PTGDS, SACM1L, A1BG, SPOCK2, RBL1, FANCF, ZMYM5, LIN9, GSAP, CKLF, ARMC6, CEP55, PCDHAC1,
PHF23, PMPCA, MYBBP1A, TREML2, PRDM2, ZNF280C, SRSF11, HPS1, ELOF1, FAM209A, UBE2T, SSBP1, PAG1, ZNF730, CEP72, NARF, AKAP11, PAPOLA, IL15, TPTE2, CCDC126, NCBP3, KCNJ10, GSDMD, PLAAT4,
RPL10, CABIN1, SEMA4A, MFAP1, DHX30, NFYA, RP9, FGFR1OP2, TOE1, NUP188, NPL, TELO2, HAUS7, ZNF76, DIAPH1, SETD2, IL23A, FSAF1, ODC1, TRIM26, CNPY3, CDPF1, RFT1, PLCL2, DPM1,
LRP5L, CLK1, ZC3H15, PSMA7, ZNF14, PROCA1, NPM1, DAPP1, CHRNA10, FAM170A, TAP2, NAE1, CCDC59, TANGO6, PUF60, ACTB, RAB4B-EGLN2, ZCCHC4, NDC80, CTSZ, RIOK1, ST20, ATXN7L3, DCAF17, SLC15A3,
PMF1, PDCD7, PSAP, IL17REL, SNX29, DHX15

Low expression (575):
GAREM1, ARC, LGALSL, MATCAP2, KRT15, KLK10, PGA3, H1-0, KIF13A, PGA4, MYO10, INSR, CHST9, KCND2, SLC25A21, SORT1, PCSK2, FN3K, IL36R, KCNMB2, ANXA8, TEX2, CFAP96, FOLR1, BDNF,
RASGEF1C, ADGRA3, CLDN12, CTDSPL, B3GALT5-AS1, KIF1B, TLN2, SOCS6, CDC42BPA, RGS6, F7, AKT1S1, PVR, LGR4, MACROD1, PNCK, SLC8A2, PLEKHA6, TUFT1, PGA5, TPPP, ZSCAN31, GPRC5A, SRXN1, USP2,
NOS1AP, FGD4, PTPRD, RXRA, P2RY2, STEAP3, PLAAT1, ZNF219, PAK6-AS1, B3GNT5, CYP19A1, GSTM1, SBDS, CTNNBIP1, MIMS2, ZNF629, PTPRZ1, NPTX2, LIPH, DMTN, FERMT1, ATP7B, SYTL4, ANKRD9, EPN3,
MGAT4C, MTUS1, NCKAP1, AOPEP, UNC13B, OTUD7B, FREM1, DAG1, MAPK8IP1, TACC2, C4orf36, SCN7A, GTF2IRD1, RAVER2, DPP10, PARD3, GPC1, PCDH20, ZNF768, HAPLN4, SDC4, GABARAPL1, NR2F6, CRAT, COBL,
STON1-GTF2A1L, ITGB5, LINC02899, TUSC1, P4HA2, PGAP4, SACK1F, FREM2, PROSER2, SPTB, VEGFA, CEP170B, KIF1C, ACOX1, AFDN, MAOA, LRP4, SLITRK6, LUZP2, ITGB6, B4GALT2, SAXO5, EGFR, STOX2, SFTPD,
NQO2, CDH12, ERBB3, CDH19, CABCOCO1, KIAA1217, HAPLN1, SSC4D, COL28A1, FRAS1, FOXP2, ZFYVE9, HS3ST5, DHRS11, NIBAN2, SLC6A8, FAM47E-STBD1, WFIKKN2, GNA11, GSTM3, MACF1, DHCR7, C11orf52, PPT2, ABCA8,
KCNB1, GRHL2, KANK4, NTN4, PBX1, KRT14, FAM20C, KIF21A, NOL3, ZNRF3, ZDHHC9, TH, FLRT3, PCDHB8, PINK1, PTGES3L-AARSD1, SLC2A12, C1orf226, TMEM63B, CXCL17, PLA2G12A, PPM1L, SPR, CLEC5A, B3GALT1,
ZDHHC11B, FOSL2, MYH14, WASL, ANXA3, AVPI1, NFIX, CNOT12, SYT7, BTBD3, LRRC73, GRIK2, DYNLT5, ADCY9, TLCD4, A4GNT, ESYT3, SLC45A2, RUSC2, LY6G6C, SPMIP5, CASTOR2, SPRY2, PTPN21, ASS1,
ADGRB3, FBLL1, SLC30A2, ZNF205, TPPP2, KRT23, SULT2B1, YIPF6, MIR1199, AMOT, ARHGEF37, IGSF9, LRP3, KIF1A, CTTNBP2, KCNC1, BTC, ATP1B1, GRIN2C, GRTP1, GSTA4, HEBP2, KIAA1549, MAP4K3, MDGA2,
EI24, C2orf72, TMEM105, DNAI1, PPP2R3A, BACE1, SSTR1, MN1, KCTD15, SORBS1, PPP2CB, ARHGEF26, ADIRF, SLC1A7, TST, NUDT12, ZNF358, LMNA, C1orf116, PAK4, PROM1, KCTD3, GPR20, ENAH, IL17RC,
EDN2, PPL, CDC42BPB, NPY, OCRL, DHX32, ARHGEF40, RBFOX1, ANO4, HSPA1B, DLG5, FRK, CELF3, ARSL, AQP8, CMTM4, FAM47E, KLK11, ADAMTS19, XK, MAPK4, VLDLR, TPSG1, HAS1, C1orf53,
ARHGAP32, LAPTM4B, ZNF713, ANGPTL7, IL20RA, MINDY1, LRP6, CCDC149, LSMEM1, PCDHB16, ASB4, MGST3, UNC80, EPB41L4B, PPP1R26, GALNT17, PLCD3, RNF11, ARHGEF10L, MAGIX, LOXL4, LRP11, AQP5, FNBP1L, MGST1,
NENF, CDH15, CREB3L1, TP53INP2, WDR31, ODR4, TMBIM1, TMPRSS9, PACSIN3, ZNF704, PPP1R3C, RTN3, ADSS1, CECR2, TAC1, KAZN, KY, PP13439, TNS1, PRKAA2, TOMM20L, PPBP, CRYBB3, AK1, TOB1,
FAM180A, THNSL2, KLK13, GPRASP3, THRB, SH3BP4, PFN2, CTTN, WFIKKN1, SOWAHB, KCNIP3, LAMA2, FRMPD4, GPRC5C, KCTD8, GPR37L1, CIMIP2C, MAMDC2, LYLDT1, ASPG, NTN1, MALRD1, TECPR2, CCDC158, TLR3,
SLC29A4, SHROOM1, DCX, APP, CLDN18, CKAP4, ENTPD3, ESRP2, DENND2C, ACADVL, CCL27, SLC19A2, PPP1R16A, LRFN5, SUOX, CACNA1D, RBFOX2, TMEM98, PDK2, YES1, SLC49A4, PCYT1B, SGMS2, TEAD3, PLEKHA5,
BTBD16, MAGI1, ATRN, LINC00923, DPP6, PLXNB1, BCHE, HDLBP, TTYH1, THSD4, WNT4, LRRC8E, CAMK2N1, LRRC75B, ANXA8L1, PPARGC1A, ECM1, ZNF697, HEY2, CMBL, MEX3D, INSYN1, RBM20, ZBTB7C, KCNS3,
CSPG4, LRFN3, NEDD4L, DNAH2, ARHGAP21, FAXDC2, EPB41L1, FAM174A, DIRAS3, PDZRN4, NAALADL2, ADGRG1, RNF43, ATP2C2, TMEM59L, KLHL13, ACOT11, LRAT, ABHD12B, TRIM45, ENTPD2, ASIC2, ASPH, ABHD5, RP1L1,
TGFB2, GABRB1, HSPA1A, ARHGEF16, NFIC, DPCD, ARHGEF12, BSG, PLEKHG3, RNF152, DDR1, MANSC1, MAGI3, B3GALNT2, PEG3, GSTO2, CASKIN2, IMPA2, ZC2HC1C, FKBP9, FOXO6, CFAP74, PHYH, RALYL, UGGT2,
ERBB2, IL11, PRICKLE2, CTXN1, ZBTB8A, PIR, CADM2, ANKS1B, PHETA1, MRGPRE, RSPH3, ST8SIA6, CORT, HES1, MIPOL1, ZC3H12C, CST2, CTNND1, LRP12, B3GALT5, DEFB1, USP54, PLIN5, AQP6, PCDHGB4,
MLF2, PCDHGA3, IRF6, PITPNM3, AMACR, SYT8, RHOBTB3, APCDD1, ARHGEF28, RAB13, NHSL3, FAH, ROPN1, TEAD1, SPTBN2, PAQR5, ZNF536, RTN4RL1, DOCK5, C1QTNF2, EMC3, ABHD14A-ACY1, AGRN, TRIM29, GLRB,
SHROOM3, IGFBP2, AGAP1, KRT80, IGSF3, DCTN4, RAB40AL, NKAIN4, TMEM61, DDAH1, RBBP8NL, DNMBP, ETFBKMT, SHC3, CADM4, TNFRSF12A, JPH2, LZTS3, TCEA3, RAB3D, SHB, KCNJ12, NDUFV1-DT, DIXDC1, SYN1,
PMP2, ATP1A2, DNAH14, FAM107A, FAM149A, ADPRHL1, PCDH10, SPATA18, HTR2A, QSOX1, NCAM2, DOK4, GULP1, PCDHB11, PRSS50, SCARB2, CLXN, NELL1, HOOK2, RAB40B, ZFHX3, P2RY1, HBG1, SOX6, RASAL2,
TSKU, LAMB4, CHP1, PGM1, ANGPTL8, PIK3C2G, BMPR1B, SH3D19, RNASE7, TRNP1, PRLR, KIF9, PDE6A, EXD2, SLC22A5, EPB41L5, CTH, SLC6A17, SOX10, NEO1, PLPPR1, TMEM178A, CSDC2, PAIP1, PLCE1
